Organism: Homo sapiens
Source: Harmonizome dataset GO Biological Process Annotations 2025
Set type: biological process
Association: gene-biological process associations from curated gene annotations
Measurement: association by literature curation

Genes (10):
IST1, CHMP1B, VPS4B, VTA1, CHMP7, CHMP2A, CHMP2B, CHMP5, VPS4A, CHMP1A

Gene set: ESCRT III complex disassembly
Link: http://amigo.geneontology.org/amigo/term/GO:1904903
